VZ in superolateral temporal cortex
Homo sapiens, Harmonizome dataset Allen Brain Atlas Prenatal Human Brain Tissue Gene Expression Profiles

Set type: tissue
Association: gene-tissue associations by differential expression of gene across tissues
Measurement: gene expression by microarray

High expression (1643):
NTMT2, CEP152, MS4A13, IQCB1, OR1S2, RAD54B, FSTL1, MAML3, TFCP2, DNAJC1, RAB8B, NFE2L2, THOC2, INTS14, GUSB, ZNF823, INTU, GATAD1, AP3B1, TSPAN5, UHRF2, POLN, CWF19L2, RAD51C, MKLN1,
MOCOS, ITGA2, SLC30A6, RALBP1, XPOT, ALDH4A1, SLF2, ORC3, RPS7, PAICS, ZNF407, ZNF438, GUCD1, NEDD4, CDC73, NAPEPLD, MEGF10, DONSON, BRCA2, PKD2, DCLRE1A, PDGFD, SHROOM3, KNTC1, MCM4,
CDO1, NOC3L, SHMT1, SMC2, ARAP2, NAALADL2, HNRNPC, PGM2, MPHOSPH9, CREB5, ROCK2, TMEM116, TSPAN6, SDCBP, NUP98, TTC23, WDHD1, SEPTIN11, SGK3, C5, MAP2K6, KIF13A, MIR924HG, ZSCAN29, PIK3R4,
XRRA1, TCHP, GTF3C3, FBXO32, RRM1, MCM6, NBR1, KBTBD12, ARHGAP19, N4BP2L1, LIMS1, S100PBP, MLH3, LIPG, C1GALT1C1, SDHD, REXO2, TIMELESS, POLI, PMAIP1, MCM8, ZNF22, NUP133, PSMA8, TIMM10B,
GSTO2, DNMBP, ABHD3, DSN1, WIPF3, MID1IP1, LAMA3, PPP4R2, DAPK2, IGF2BP2, AZIN1, RPA4, PHIP, FILIP1, TUBGCP5, PPAT, CDIN1, SCRN1, TXNDC12, KIF14, CELSR1, PPWD1, NUFIP2, KLHL20, COL4A6,
SPDL1, SPI1, AEBP2, GPD2, RPA2, POLD3, AP3M1, ABCD3, STAG2, HERC6, DNA2, DSG2, FHOD3, MANEA, ARHGAP17, MED14, CSE1L, PUDP, KIF15, SORCS2, FABP5, IGSF11, ZMAT3, PLEKHG4B, LBR,
NUCKS1, ASB3, DCLRE1C, CEP83-DT, VWA8, NUP153, THBS2, LARP4, NEDD4L, VPS54, SLC10A2, RFC1, POT1, PGGT1B, DHTKD1, COL11A1, NKAIN3, DHX9, NDC1, CPNE3, MMS22L, AMY1B, ICE2, ZFP62, DDX1,
PUS7, SORD, WAPL, RC3H2, RAD50, MON2, PLCE1, DDIAS, UGDH, CNTLN, ADGRV1, CD274, ADAM9, PRORP, LRP4, CNTRL, ARSL, TCAIM, PALLD, TTYH2, PAXIP1, KCNJ2-AS1, LOX, DUSP10, OR9Q1,
ITGB1, KIF26B, SH3YL1, PARVA, BTAF1, L1TD1, GPC4, CEP350, SFRP1, GMPS, GOLGB1, NCAPG, CDC5L, GABPA, ODR4, RUFY1, FGGY, CTH, WASHC5, TMEM132B, NR1D2, ZMAT1, MBNL2, RAP2C, MSH6,
MFSD8, ZNF543, ZNF731P, FABP5P3, PRKCQ, USP25, NOX1, MED20, SGO2, PARP2, WBP4, WDR3, FANCB, GCA, TCP11L2, ZDHHC15, JADE1, LRRC58, NUP43, LSM14A, LRRC17, CALCOCO2, GATC, CD72, PM20D2,
DDB1, POLE2, CHAF1B, ACSS2, LOC100270746, FAM184B, RFT1, ASAP2, COL4A5, ANAPC1, FER, HSPA14, SPATA13, CCDC22, FBXW12, SYCP2, LOC728819, THUMPD2, SMU1, DDX18, ZBTB33, GLYATL2, MTX3, PDPR, IPO11,
PRIM2, ADAMTS20, DIAPH3, DEPDC1, MAT2A, VANGL1, LOC100289290, RPS6KB1, RBM39, MTARC2, SLC25A24, DNAJC13, AXL, TEX30, ATR, EML3, UGGT2, PLAGL2, TLCD5, OTUD4, NEMP1, CDH23, AMY2A, MLH1, KCTD9P6,
NUP107, ZNF318, DUSP16, FNBP4, PHLPP1, TFB2M, PRKD1, FAM111A, WDR76, TOP1P2, ITGB8, TLR3, MAMDC2, RBMXL2, FLNA, SRBD1, GCFC2, USP44, PARG, RCN1, SRFBP1, LTBP1, POFUT3, LXN, SREK1,
ANKHD1, SPICE1, FAM111B, LTA4H, PPP2CA, RNASE4, FAM120C, UFL1, MOXD1, MMUT, AMMECR1, MTREX, UTP15, RIOK2, FMR1, FKBP14, KIF20B, ANLN, IQGAP2, CEPT1, TOPORS, KHNYN, UBR7, CD46, TENT2,
EXOSC8, RAB27A, SEPSECS, NUDT9P1, SUCLG2, NOSTRIN, MZB1, LRIG3, MCM9, ACOX1, WDR12, ZNF664, PANK1, SUZ12, KLHL27, RAD21, KPNA2, ATP11A, FCF1, MCM3, RIPK1, UBE2T, GAB1, CDC14A, DDAH1,
GLO1, PDK4, NEDD1, KIF1B, RABL3, C18orf54, HORMAD2, S1PR1, PPP1CC, SOX9, FYCO1, NUP37, FBN2, OMA1, POLA1, SLITRK2, P3H2, HES1, MRE11, CDH20, ADAM17, DHX40, BORA, SPARC, ACADSB,
MBD2, CRKL, BEND3, RAI1, INHBB, MAN1A2, TMTC4, GATM, NR2E1, PAN3, ELOA, IL6, UNC5CL, MNAT1, FBXL7, DIAPH2, ARFGEF2, CDC7, MAN2C1, MYBL1, PDP2, ZIK1, PRDM16, ATAD2, RBBP8,
ATL2, ZW10, PALS1, PUM2, ADAM15, PRPS1L1, FGF16, ZNF451, KRABD1, MSH2, LDHA, LOC646890, CCDC18, SWAP70, PROSER2, BARD1, PLAT, CKAP2, TMEM216, CCDC93, IRAK4, RARRES1, EXOC6B, GEM, E2F6,
ZBTB44, NNMT, NCAPD3, RECQL4, CEP97, RBBP6, PLCH1, THAP9, GNA13, NOX4, RECK, NEIL3, FMNL3, LGALS3, BRIP1, PSTPIP2, GCNT4, DEK, SYCE2, CEP57L1, CPAP, TRA2B, GPBP1L1, SLC49A4, CHEK2P2,
WEE1, ANP32E, HMSD, ASPH, IQGAP1, STK3, HACE1, TMEM132D, ARHGAP5, NAA50, SSR1, TYW3, HIBCH, PCGF6, CA13, PEX19, PEA15, MAT2B, MASTL, EEPD1, SARS2, RAD51AP1, TET1, PNRC2, PI4K2B,
SELENOP, L3HYPDH, ESCO2, ACE2, CD177, ADNP, XPO1, SRRM1, CUL4A, NIPBL, GULP1, EFCAB14, MIS12, MTMR1, ZNF287, FANCM, RBM15, NKAP, SP110, DENND4C, MAPK1IP1L, NUS1, NOTCH3, LINC00471, CENPI,
MNX1-AS1, NEMP2, RBM27, RAD23B, LIN9, TTC17, KDM3A, CAT, FGFR2, ERCC6L, LDAH, ZNF514, ZWILCH, PIR, SLC2A8, ACADL, CHD1L, ELL3, TTC21B, QTRT2, CENPK, KMT2C, SUPT20H, DDX60L, DPM1,
BRIX1, PRIMPOL, ARL5B, DBF4, OR52B4, CEP112, TTK, HSPA4, USP37, DRAM2, TRIM24, KIF23, EFNA4, MRPL17, RMI2, SOAT1, CYFIP1, CENPE, PARP1, TOPBP1, P4HA1, CASP7, SMC5, WDR35, MRC2,
ARHGEF6, STOM, WASHC4, IL17RC, AIF1L, CRYZ, SACM1L, CALD1, TXLNG, PRKD3, RFC4, CD58, ACADS, SEPHS1, NUBPL, USP28, CASP3, FES, POGLUT1, MAGT1, SNX6, CPSF7, FCRL3, FANCI, MIR9-3HG,
WDR36, BBS2, SLC2A10, LOC100129034, BLM, TUBGCP3, STON1-GTF2A1L, CHEK1, MTR, UBR2, NSUN7, SPR, KLF12, FIGNL1, SKA1, ZNF76, EMC3-AS1, FADS1, PTPN13, DPY19L2, IKBIP, FAM13A, SMURF2, LOC730101, TBCK,
STIL, GALNT16, SECISBP2L, CEP70, SYDE2, ATG4C, TBC1D2B, ENY2, UBQLNL, PARP9, EPG5, FAM182A, PHKA1, NUDT15, ANXA7, CENPL, CEP192, S1PR3, ZFY, CEP83, ANKRD26, IMPACT, KCNJ13, PNPT1, XPA,
TMTC3, PNISR, NSMAF, OXNAD1, SP1, KYAT3, FAM114A1, CEACAM22P, CWC22, BTBD19, SOX9-AS1, CDC14B, MIB1, TMPRSS5, HGSNAT, NUP35, HNRNPR, PARGP1, GDAP2, CTNNAL1, FUCA2, ATG2B, GINS3, NOTCH2, NPHP3,
DPH6, WSCD1, SH3TC2, CLMB, HSD17B4, YTHDC2, ELF1, SGCE, KATNBL1, ATAD5, CASP1, MRPS31, ZCWPW2, ECT2, ITGA6, TAGLN2, TARBP1, CDK12, TAF4, SHCBP1, ACSS3, LOC649330, FRS2, ACSM3, NAT1,
STXBP4, SAXO6, GPBP1, ZNF772, LAPTM4B, SF3B1, SEPTIN10, SLCO4C1, KRIT1, RYK, NIFK, NUP210, PABIR2, PLEKHA7, METTL25, PABIR3, CNN3, MND1, TMEM87B, RACGAP1, RECQL, NEK3, ZMYM4, ADIPOR2, POLQ,
CNMD, IL12A, GRAMD1C, ZNF101, TMEM39A, GLI3, RBM12, PIGB, ETNK1, CTR9, ILK, ERICH4, AHSA2P, PGM3, ARAP3, PIK3C3, GOLGA8O, E2F5, GINS4, NUDT7, PON2, CATSPER2, OTUD7B, NUFIP1, PMS1,
CKS1BP6, KLRD1, NEK9, PRPS1, NIF3L1, RFC5, LRP5, RIT1, QSER1, TMED7, ADAM10, DDX3X, CDC25A, GK3, RAB3GAP1, PAXBP1, MRPL50, SOX6, ZFR, NDUFA6, MPDZ, PCBD2, NSMCE4A, PRMT3, LACTB2,
EGF, COQ9, NMD3, PLCB3, STIMATE, PABPC1L, TWSG1, USP1, MOV10, KCNN3, CKAP2L, CAND1, DEPDC4, SAP30L, ERAP2, TBL1XR1, MORC4, TFRC, FLJ38668, BTG3, RANBP2, CXorf38, ARHGEF40, SMARCA5, RAPH1,
RLN2, PRDM5, FUNDC1, HERC4, NUP214, HELLS, RBBP4, KIFBP, A2ML1, JAM3, TAOK1, LINC00687, COG5, JPT2, NOTCH2NLA, CHD1, DDX60, FOXM1, CKS2, CA12, TCIM, PPP2R5C, DCBLD2, HADH, PREX2,
RAB3GAP2, EMC6, RFX5, AASDH, PPM1F, B3GALNT2, DHFR, CCT6A, IL33, KLC1, CEP44, NKTR, LSM3, THAP5, DAG1, LARP7, THOC1, CYP27C1, EME1, NUDT19, ADK, PARD3B, MOB1A, TMEM41A, COL9A1,
CCDC25, PCGF5, NUP205, APBB2, DBT, MTO1, DNAH11, MRPL47, RASA2, ZKSCAN5, CYP2U1, RDM1, TUBD1, TRIP12, DMRTB1, PCM1, MTTP, DPY19L4, DHX32, POGLUT2, GALNT7, GK5, TRDMT1, FEN1, KIAA1328,
MYO6, SMAD5, NXT2, MRPL15, UBE2NL, IKBKB, C5orf34, GLIDR, VIRMA, METTL15, PKN3, BRAT1, NEK2, UBR5, HCG22, BICC1, HEATR5A, ZNF649, ELP6, BRCA1, TCTN3, ABCC4, SPTSSA, RMP64, ADGRA3,
RLIMP3, NCAPG2, CYP7B1, NAP1L1, RAB32, GOLGA4, DARS1, MTERF3, HMBOX1, RMI1, AGPAT5, SGCD, EIF2AK2, MTNAP1, U2SURP, EIF2D, C2orf72, WNK1, GPSM2, ANXA5, WNT16, TRPM7, ADGRG6, ZSCAN32, DLEU1,
PLA2G3, NUP155, RMDN1, KCTD20, PARPBP, KICS2, CCT6A2P, UNC119B, EPB41L5, CCDC47, CENPF, PRTFDC1, GMNN, FBXO8, KDM3B, FUT8, CENPQ, DYNC2H1, SCD, PPARA, GIN1, AQR, DOCK11, ABTB2, BMPR1A,
YOD1, SENP2, ANKRD20A13P, NKX3-2, MCMBP, FANCC, TGIF2, RBM43, KIF11, CDC6, LRRCC1, PTN, SNX13, HADHB, ATRN, INPPL1, LRR1, OSBPL11, MCEE, PRPF18, MED1, KIAA0586, SLC26A7, BMP2K, HMGN2,
DTX3L, TEX15, RCE1, IPO8, KRCC1, ASXL2, RPA3, ANKRD20A11P, PLAG1, SCYL3, SLC71A2, ANKRD20A3P, ZFX, FBXW8, VEZF1, SEMA7A, CLDND1, TMEM89, SUCO, KIF4A, TGDS, MAP3K1, STK39, IFI44, PKDREJ,
DUBR, TARDBP, C6orf120, USP46-DT, PBK, NUDCD2, TTC27, BDH2, IPO7, MCCC2, ERLIN1, ATP9B, PGM1, ECHDC2, CCDC144A, LOC653653, PRELID2, KRTAP25-1, HERC5, C2orf68, ZNF7, CREBZF, CC2D2A, FANCA, TMX1,
POPDC1, EXO1, MIS18BP1, KPNB1, PRAG1, SMC6, SPG7, FGFR3, NUDT4, MLLT10, GPATCH8, TOR1AIP1, INSIG2, CTNNA3, TASOR2, ZNF561, FBXO43, NRBP2, PLOD2, MDFIC, FGFBP3, INCENP, NHLRC3, APPL2, TBC1D22A-AS1,
BCAR3, USP16, LAMA1, PUS10, FNTB, STOX1, RDX, MRPS22, CTDSPL2, SMC4, H2AZ1, MRPL19, TIFA, TICRR, PCDHGB7, TMCO4, MBTPS2, INTS6, HAUS6, FXR1, OBSL1, HFM1, OAF, ZNF560, APPBP2,
WDR89, STX19, ARNT, ANKFN1, FBXO17, BCKDHB, RALGAPA2, FZD8, PCCB, TEX26, SLC1A3, PRPF40A, USP40, SLC35A3, PROM1, KCNJ10, ERBIN, ZNF586, GALK1, TMEM267, CRISPLD1, MALAT1, SMIM30, TTC8, SEMA5A,
H3P6, ZMYM1, RPEL1, NID1, GCLM, CEP55, ZNF280C, FCAR, CCDC88B, MYO10, TMLHE, PPP1R12A, F2RL2, C2CD5, ARGLU1, TRIM9, MCM2, SYTL4, CABCOCO1, SMIM19, CYBRD1, CLDN22, NSD1, ORAI1, SERP1,
SRSF7, UTRN, MAST4, SLC15A2, CRYAA, TOP1P1, BPTF, CMTM3, POFUT4, TMEM260, RANBP1, SPAG16, LRRC70, GPC6, ZNF558, USO1, LAMC1, TMPO, ETAA1, B4GALT4, MSRB3, DBI, KIF18A, ANGPTL1, JKAMP,
GPHRB, LRP6, OR5M9, DNAAF5, ANKS6, TMEM47, SCARA3, RSRP1, ELAC1, MDC1, HSPBAP1, TXLNA, IPPK, RLF, SH2D1A, SALL1, RTKN2, GPCPD1, ZNF17, SNORD22, MYL12A, SPG11, CCNA1, MALT1, SYNE2,
CPT2, GPALPP1, MELK, MOB3B, PHC3, CRTAP, PHLDB2, ACOT9, FANCG, SMIM10, DLGAP5, LRRC42, EIF1AY, PLEKHG1, INTS8, CHEK2, MKRN3, KCTD9, GPR171, TCEA1, PPP6R3, PHF3, UTP14C, ACO1, TP53I13,
CTSLP6, ZNF518B, CKS1B, HMMR, ERLIN2, TBK1, ITGB1BP1, HAT1, SLC35F5, SLC12A2, TICAM2, LIFR, KDM5D, MEX3C, LOC439933, TMCO2, LOC100133299, RLN1, TMA16, CDC27, AGA, PEX7, DNAJC27, ATP6V0A2, CDK1,
POC1A, LTBP3, ZNF410, RPL22L1, MKKS, C11orf40, CCNA2, AFF4, TMEM237, PTK2, WWC3, HUS1B, GEN1, GLI2, DTL, XRCC2, GPR180, SMARCAD1, ASPM, PHF10, HDAC1, TOB2P1, HEG1, NBPF1, CDON,
RADX, CDAN1, PTK7, KTN1, YME1L1, PSMB1, FGF2, MTARC1, ZC3H12C, RPAP2, MYORG, ITPRID2, SFRP2, AZI2, TFAP2C, PURB, SMAD3, USP38, TSN, NCBP1, SMCHD1, ANGEL1, CPSF2, GLT8D1, ORC1,
TRIM6, DERL3, TEFM, PLPP3, TIPIN, ZCCHC2, CLLU1-AS1, CRB2, SRC, MINDY1, SLC25A18, TLCD3A, NOL11, PXDN, GDF6, FAHD2A, ZHX3, INPP1, PRKCQ-AS1, VCL, CBFB, ZNF572, PPARGC1A, HDDC3, DNAJC10,
SPRED1, OR2A9P, SEPTIN2, GAPT, MARVELD1, DDX50, TAF1B, ANKRD52, AK4, LZTFL1, SNRPD1, PIGA, OVCH2, RTRAF, FIRRM, C4orf46, STRN, SAPCD1, RCN2, REST, ELP5, PRKAR2A, SLC13A3, RBM22, ARID2,
CYB5R5, EPN1, TXK, FBXO38, GBE1, C12orf60, CWF19L1, USP53, NUF2, DELE1, RUMY4, XRN1, CCDC66, ZPBP, MAPK1, EMP2, AMOTL2, HNMT, PNP, ASCC3, TMEM168, CMKLR2, STT3A, MTDH, C2orf81,
PLSCR1, SNAI3, GCC2, FBXL5, LAMB2, ARL1, FOXK1, DENND5B, SPMIP2, DENND1B, DCAF16, CLOCK, SRR, HSPA4L, SETBP1, ZNF395, R3HCC1L, RNF2, LONRF1, EXTL2, TDP1, CAD, ARL6IP1, HNRNPU, VAMP3,
COG7, ZNRF2P1, ZCCHC9, CDKN3, HEMK2, YIPF6, SEC22B, EAF2, SLC39A11, GALM, CDCA7, TARS3, ZNHIT6, PTPRZ1, KNSTRN, IFIH1, CALU, ANXA1, ZGRF1, CNPY4, ELOVL2, SIX5, BUB1, PBXIP1, RBMX,
NRG1, TYMS, EEF1AKMT2, SRY, MNX1, RNF135, RNASEH2B, RFC3, MED23, NABP1, ABHD14B, MSH5, ACTR5, FAM53C, SLCO1C1, LINC00467, IGFBP4, TRERF1, ATP8B1, PLGRKT, KPNA4, DUSP19, RFWD3, MTM1, CA3,
PABPC4L, CENPC, CDYL, ZNF518A, ANXA2P1, SLC25A35, FOLH1B, TFAMP1, RNF149, ZNF528, WDR59, POLR1F, MTAP, PTH2R, SFXN2, RFTN2, TTC38, BAK1, PALB2, FAN1, L3MBTL4, JRKL, TAB2, TRMT11, WDR90,
TXNRD3, NUAK2, PCYT1B, ADHFE1, OCSTAMP, MGME1, EZH2, OR1I1, CPA6, IVNS1ABP, ZNF12, RPA1, SULT1C4, ZNF788P, QRSL1, RNF183, ARHGAP42, HELQ, DLGAP1-AS2, KIF5B, SLC9A3-OT1, SREBF1, PDS5A, CTSV, FGFR1,
CDCA2, PLK4, SLC25A21, VIM, TMEM263, GPR139, MCUB, POLR3F, CFAP91, PDHB, PRDX1, TRAF2, HPDL, COBLL1, DEPDC1B, ARAF, MICU2, PDE8A, DROSHA, ERI2, TCEAL9, CREM, CAPN2, CLN5, YAP1,
PDPN, DENND11, PRIM1, IMMP1L, IFT80, ZNF473, FPGT, UBA2, ETFBKMT, GKAP1, CDK2AP1, UBA6, CAPG, CMYA5, SPAG9, TMEM35B, MKI67, UBTD2, HMGN2P15, VPS36, STAM2, ZNF322, HBS1L, ETFDH, MAPKAPK2,
UEVLD, PALM3, WWC2, OSGEPL1, ZC3H11A, SSB, GPX8, HIGD1C, LCTL, SUV39H1, COA1, ING3, ZNF322P1, GTF2H1, PRR14L, AKAP3, NUDT21, WEE2-AS1, CYYR1, UBE3B, TBC1D1, PUM3, STK17A, RP2, BTG2,
RNF217, IREB2, PRINS, USP39, TNFRSF12A, GGCT, RPAP3, PRMT9, CFAP300, RBM41, ANK2, COQ5, ORC2, SHPRH, FASTKD2, CTSK, TST, BNIP3L, ZNF175, DYRK1A, RAD51B, SKIC8, PDIA6, CLIC1, LMNB2,
FN3KRP, KIAA1217, IRAK3, THYN1, ZNF45, JAM2, HSPE1, SPAG5, SLC35D2, LOC727820, PIF1, CCDC77, LPAR4, RASGRP1, TNFRSF19, RINT1, FMO2, NBN, RHOQ, DDX47, RRP8, LOC100128108, SPRTN, INTS6L, ATL3,
NOLC1, DIPK1C, ATXN7, HMGN2P46, ST8SIA1, LPP, LOC81691, REEP4, HEMK1, LDLR, DEFA4, MYCBPAP, LMAN2L, ZBTB10, AIDA, PGRMC2, PPP1R3B, FANCL, PURG, SNTB2, COPA, CCDC150, ZNF432, DTWD2, PIBF1,
KBTBD3, MARCKS, SIRT1, EIF2AK3, MCM5, TASOR, CACUL1, SNRNP200, UMPS, GALNT5, PARP14, LONP2, THSD4, NCK1, AASS, TYK2, SRI, CPSF4
